# PMC6775302 F9

Organism: Homo sapiens
Source: Enrichr library PFOCR Pathways 2023
Set type: genes read from a pathway figure of a published paper
Resource: https://pfocr.wikipathways.org/

Genes (10):
CCNB1, CCNB1-PS, CCND1, CDK1, CDK4, CDK6, EGF, EGFR, EZH2, STAT3

Study: PMC6775302
